Organism: Saccharomyces cerevisiae
Source: YeastEnrichr library PPI Hubs BioGRID 2018
Set type: interaction partners of the named gene

Genes (58):
- MMS22 (Mms22p)
- ERV41 (Erv41p)
- VPS74 (Vps74p)
- DHH1 (DExD/H-box ATP-dependent RNA helicase DHH1)
- BFR1 (Bfr1p)
- CDC14 (phosphoprotein phosphatase CDC14)
- ARF1 (Arf family GTPase ARF1)
- SEC27 (coatomer subunit beta')
- PLM2 (Plm2p)
- GPT2 (bifunctional glycerol-3-phosphate/glycerone-phosphate O-acyltransferase GPT2)
- RRT6 (Rrt6p)
- MST27 (DUP240 family protein MST27)
- SPT21 (Spt21p)
- SEC22 (SNAP receptor SEC22)
- SPB4 (ATP-dependent RNA helicase SPB4)
- RBD2 (putative rhomboid protease RBD2)
- ERV25 (Erv25p)
- RSP5 (NEDD4 family E3 ubiquitin-protein ligase)
- NAB2 (mRNA-binding protein NAB2)
- NFI1 (SUMO ligase NFI1)
- VAM6 (Vam6p)
- COP1 (coatomer subunit alpha)
- UBC9 (E2 SUMO-conjugating protein UBC9)
- AUR1 (inositol phosphorylceramide synthase)
- SNA3 (Sna3p)
- HEK2 (Hek2p)
- LAM5 (Lam5p)
- MRPL10 (mitochondrial 54S ribosomal protein uL15m MRPL10)
- SAM1 (methionine adenosyltransferase SAM1)
- SIZ1 (SUMO ligase SIZ1)
- PMP1 (proteolipid ATPase)
- HOG1 (mitogen-activated protein kinase HOG1)
- RET3 (coatomer subunit zeta)
- YPT11 (Rab family GTPase YPT11)
- SSB2 (Hsp70 family ATPase SSB2)
- PUF2 (Puf2p)
- TOM1 (E3 ubiquitin-protein ligase TOM1)
- SLA1 (cytoskeletal protein-binding protein SLA1)
- AKR1 (palmitoyltransferase AKR1)
- SEC26 (coatomer subunit beta)
- BET1 (Bet1p)
- ERV29 (protein ERV29)
- SEC28 (coatomer subunit epsilon)
- RPC82 (DNA-directed RNA polymerase III subunit C82)
- SEC21 (coatomer subunit gamma)
- CHS3 (chitin synthase CHS3)
- MPS2 (Mps2p)
- ASC1 (40S ribosomal protein RACK1 ASC1)
- SSA1 (Hsp70 family ATPase SSA1)
- UBC
- DSL1 (Dsl1p)
- EMP70 (Emp70p)
- SUR1 (mannosylinositol phosphorylceramide synthase catalytic subunit SUR1)
- KEX1 (serine-type carboxypeptidase)
- EMP47 (Emp47p)
- SFT2 (Sft2p)
- GCS1 (GTPase-activating protein GCS1)
- UBP3 (mRNA-binding ubiquitin-specific protease UBP3)

Gene list: RET2
